Organism: Drosophila melanogaster
Source: Alliance of Genome Resources curated wild-type expression

Genes expressed here (9):
- AdamTS-A (ADAM metallopeptidase with thrombospondin type 1 motif A): (embryonic stage 16, RNA in situ) PMID:23536567
- bab1 (bric a brac 1): (third instar larval stage, in situ reporter) PMID:20698983
- ClC-a (Chloride channel-a): (larval stage, immunohistochemistry) PMID:17601953
- cpo (couch potato): (embryonic stage 14, immunohistochemistry) PMID:15366011
- for (foraging): (third instar larval stage, in situ reporter) PMID:30303018
- how (held out wings): (wandering third instar larval stage, in situ reporter) PMID:19141677
- RapGAP1 (Rap GTPase activating protein 1): (embryonic stage 15, in situ reporter) PMID:12324946; (embryonic stage 13, in situ reporter) PMID:12324946; 3 more
- tey (teyrha-meyrha): (embryonic stage 16, in situ reporter) PMID:15366011; (third instar larval stage, in situ reporter) PMID:20698983; 2 more
- vn (vein): (wandering third instar larval stage, in situ reporter) PMID:19141677

Structure: embryonic/larval midgut longitudinal visceral muscle cell
Muscle cell of a longitudinal muscle of the embryonic or larval visceral muscles of the midgut.
Identifier: FBbt:00006014
Parent terms: is a larval visceral muscle cell; is a mesodermal derivative
